# NPAS2 (neuronal PAS domain protein 2)

Organism: Homo sapiens
Source: ChEA3 tissue library, pancreas
Content: genes co-expressed with the factor in samples of this tissue

Co-expressed genes (300):
SPRY4, TARBP1, PYGB, NT5E, CGREF1, HOXB9, HFE, EREG, ICAM5, GABRD, NOM1, HSD3B7, RP11-326C3.16, COLGALT1, RNF182, HPCAL1, NBPF8, RP11-529F4.1, MAT2A, MOK, CAPRIN2, PTX3, ARL4C, CALML6, PRDM8,
GPAT3, ABCA10, TFAP2A, MCCC2, LRP8, CTD-2083E4.5, DUXAP8, GJC1, NCEH1, MTCYBP21, MYC, ANKRD13B, LMLN, KPNA4, ERRFI1, RP11-216L13.21, MTND5P1, RP1-272E8.1, CUBN, ECT2, RP11-575G13.2, RP4-800G7.3, DNAAF5, HTR6, AC011290.5,
GOLGA8H, NPAS1, ATP8B3, OSTN, IL27RA, CDCA7, WWTR1, PDCD11, FBXW11P1, NEMP2, HOXA11, GPSM2, MTCL2, ABCC2, ESYT2, TRIM65, GART, RP11-343C2.10, STIL, MTND1P8, DLX1, SEMA3C, FMNL2, SLC38A2, EIF3B,
ADGRE5, GTF2IP14, SMC4, DUSP5P1, CTD-2318O12.1, RP11-551L14.8, VIM, C12orf56, TNFRSF6B, C1QL4, NFU1P2, PPRC1, STMN3, ZNF280A, CHEK2, ADAM11, FEZ2, ALX4, IGKV1OR-2, NDC1, TFAP2E, PFN1P6, NFAT5, CD109, HEATR1,
COX6CP2, ARF4P2, MYH16, CFL1P5, XPO6, HNRNPA1P49, WDR27, FERP1, ZNF217, SEMA3A, SMURF2, CEP170, HOXB8, IGF2BP3, CTD-3199J23.6, DNMBP, GNL3LP1, GS1-393G12.13, RP11-339B21.8, STX1B, U2SURP, BMS1P3, SLC9A5, SH3TC2, PRAME,
ARHGAP11A, KNTC1, RYK, MYADM, TM4SF1, NGEF, MYBBP1A, CRYZP1, RUMY1, GAPDHP14, KRT8P12, NDE1, OSR1, RP11-551L14.7, ASPM, MTND6P21, SNX18P7, RP11-22B23.2, PHLDA1, MRPS18AP1, CALB2, KTN1, CGAS, MRPS36P5, RP11-573D15.1,
GDF5, MTATP6P26, TRERF1, CCT7P2, PCYT1A, GMPS, PRELID3A, KIF14, SPATA25, RSPO4, RP11-178C3.8, IMPDH1, MYPN, NOP2, SBK3, DNER, ZMYM1, COL6A4P1, AC024937.6, DPP9, UGT1A12P, NOLC1, GAS2L3, RP11-521C10.1, PGAP1,
RPL23AP86, DLG1, KCNQ4, CTAGE7P, RP11-496I2.5, KIF11, CEP55, RUMY4, TYSND1, SRPK1, CYB5B, PALD1, ERCC1, PRRX2, FHL2, RP11-565P22.6, NEMP1, LIPA, IL9RP3, AC026248.1, CLDN11, ARMC12, CDC25B, DLX4, WDR55,
PPIAP19, TLR6, HJURP, PDE10A, MAP2K2, CLUH, ANAPC1, NFE2L3, PUS1, ZBTB45P1, KHDC4, MTCO1P28, SLC45A1, CRLF2, F2R, SLC20A1, RP11-331H2.4, ERMP1, MYSM1, HNRNPA1P59, UHRF1, ENTREP3, PLBD1, UTP14A, FOXK1,
WARS1, NUP43, PFAS, ZP3, MGAT5B, RP11-59H1.1, RP11-294L11.1, PIAS3, AC012512.1, GTF2H3, ABC13-48559800H2.1, FOXK2, STK17A, TMCO6, RP11-864G5.1, ADCY7, SNTB2, PKD1L1, HSD17B1P1, DFFA, DBF4B, AC008522.1, CTD-2012J19.1, BUB1, TOPBP1,
RP11-761N21.2, PRR11, DHX33, AHCTF1, SMC6, DAZAP1, NOC3L, ERCC6L, SOCS5P4, ALG1L13P, MCOLN2, ADGRG6, NUF2, PDPR, RP11-220I1.4, HERC4, RP11-1223D19.2, DESI2, TPTE2P6, CHD5, RP11-130L8.3, RP11-290L1.4, TMEM41B, NCAPG2, RAP2B,
NUP155, UHRF2, ADORA2B, TCFL5, BEGAIN, KRT15, BZW2, RP11-562I5.1, LRRC8E, CTB-52I2.4, CNTROB, TNFRSF1A, IGF2BP2, CCDC9B, TRAP1, OGT, ANLN, SRGAP1, AK4P3, DEPDC1, MRGBP, MTND5P28, SUPV3L1, TNFRSF10A, NFATC2IP
